# pachyonychia congenita

Organism: Homo sapiens
Source: Harmonizome dataset DISEASES Text-mining Gene-Disease Association Evidence Scores
Set type: disease
Association: gene-disease associations from automated text-mining of biomedical literature
Measurement: association by text-mining

OMIM mapping confirmed by DO. [SN]. (Human Disease Ontology, DOID_0050449)

Genes (25):
KRT6A, KRT6B, KRT17, KRT16, KRT9, KRT72, PCSK5, KRT86, KRT81, KRT2, KRTAP11-1, KRT75, KRT10, FZD6, CPSF4, FLG, SLURP1, SERPINA5, KRT1, NONO, KRT5, DSG1, DES, GJB6, IKBKG
